# cardiac myofibril assembly

Organism: Danio rerio
Source: ZFIN single-gene phenotypes, by affected structure or process
Aspect: biological process

The process whose specific outcome is the progression of the cardiac myofibril over time, from its formation to the mature structure. A cardiac myofibril is a myofibril specific to cardiac muscle cells.

Genes whose perturbation gives this phenotype (2):
- ttn.2 (titin, tandem duplicate 2): (disrupted) WT + MO1-ttn.2 ZDB-PUB-061229-5; (disrupted) WT + MO2-ttn.2 ZDB-PUB-061229-5; (disrupted) ttn.2<m171/m171> (AB) ZDB-PUB-061229-5
- gjd6 (gap junction protein delta 6): (disrupted) gjd6<jk65/jk65> (TL) ZDB-PUB-080326-9

Further genes annotated to more specific terms (3):
cmlc1 smyd1b tnnc1a

Identifier: GO:0055003
Synonyms: cardiac myofibril development; cardiac myofibril morphogenesis
Parent terms: is a myofibril assembly; part of cardiac muscle cell development
Child terms with annotated genes: ventricular cardiac myofibril assembly (3); cardiac muscle myosin thick filament assembly (1)
